antiphospholipid syndrome
Homo sapiens, Harmonizome dataset GWASdb SNP-Disease Associations

A hypersensitivity reaction type II disease that is characterized by recurrent venous or arterial thrombosis and/or fetal losses associated with characteristic elevated levels of antibodies directed against membrane anionic phospholipids (anticardiolipin). (Human Disease Ontology, DOID_2988)

Link: http://jjwanglab.org/gwasdb/gwasdb2/gwasdb2/go_trait/DOID:2988
Set type: disease
Association: gene-disease associations by manual GWAS curation
Measurement: genetic association by data aggregation from genome-wide association and other genetic association studies

Genes (7):
MYO16, MICAL3, PDE1C, EVA1A, DSTN, MACROD2, SGIP1
